C6orf141 (Homo sapiens): relations recorded in curated interaction databases

C6orf141 interacts with ALMS1 (IntAct/BioGRID) [PMID 28514442, 33961781]; ANAPC5 (IntAct/BioGRID) [PMID 28514442]; ANKHD1 (IntAct/BioGRID) [PMID 28514442, 33961781]; ATG2B (IntAct/BioGRID) [PMID 28514442, 33961781]; ATXN1 (IntAct) [PMID 32814053]; BCOR (IntAct/BioGRID) [PMID 28514442, 33961781]; BRCA2 (IntAct/BioGRID) [PMID 28514442, 33961781]; CAMK2B (IntAct/BioGRID) [PMID 28514442, 33961781]; CAMK2D (IntAct/BioGRID) [PMID 28514442]; CAMKK2 (IntAct/BioGRID) [PMID 28514442, 33961781]; CCDC88A (IntAct/BioGRID) [PMID 28514442]; CDK5RAP2 (IntAct/BioGRID) [PMID 28514442]; CRK (IntAct/BioGRID) [PMID 25814554]; CSNK1A1 (BioGRID) [PMID 33961781]; CSNK1D (BioGRID) [PMID 33961781]; DDX39A (BioGRID) [PMID 32393512]; DSP (IntAct/BioGRID) [PMID 28514442, 33961781]; E2F7 (IntAct/BioGRID) [PMID 28514442, 33961781]; EDRF1 (IntAct/BioGRID) [PMID 28514442]; EIF2AK4 (IntAct/BioGRID) [PMID 28514442, 33961781]; EIF4E2 (IntAct/BioGRID) [PMID 28514442]; EPS8 (IntAct/BioGRID) [PMID 25814554]; EXPH5 (BioGRID) [PMID 33961781]; FAM83B (BioGRID) [PMID 33961781]; FAM83D (BioGRID) [PMID 33961781].
C6orf141 interacts with FAM83H (IntAct/BioGRID) [PMID 28514442, 33961781]; FBXO7 (IntAct/BioGRID) [PMID 28514442, 33961781]; FLNC (IntAct/BioGRID) [PMID 28514442]; GFAP (IntAct) [PMID 32814053]; GTSE1 (IntAct/BioGRID) [PMID 28514442, 33961781]; HAUS3 (IntAct/BioGRID) [PMID 28514442, 33961781]; HAUS5 (IntAct/BioGRID) [PMID 28514442, 33961781]; HAUS6 (IntAct/BioGRID) [PMID 28514442, 33961781]; HAUS7 (IntAct/BioGRID) [PMID 28514442, 33961781]; HDAC3 (IntAct/BioGRID) [PMID 28514442]; HOOK1 (IntAct/BioGRID) [PMID 28514442, 33961781]; IQSEC1 (BioGRID) [PMID 33961781]; JPH3 (IntAct) [PMID 32814053]; KIAA0586 (IntAct/BioGRID) [PMID 28514442, 33961781]; KIAA1671 (IntAct/BioGRID) [PMID 28514442, 33961781]; KRBA1 (IntAct/BioGRID) [PMID 28514442, 33961781]; LRCH2 (IntAct/BioGRID) [PMID 28514442, 33961781]; MAD1L1 (IntAct/BioGRID) [PMID 28514442]; MKS1 (IntAct/BioGRID) [PMID 28514442, 33961781]; MLF1 (BioGRID) [PMID 33961781]; MORC3 (IntAct/BioGRID) [PMID 28514442, 33961781]; MTFR1L (IntAct/BioGRID) [PMID 28514442, 33961781]; MTR (BioGRID) [PMID 33961781]; NACC2 (BioGRID) [PMID 33961781]; NCOR1 (IntAct/BioGRID) [PMID 28514442, 33961781].
C6orf141 interacts with NOS3 (IntAct) [PMID 32814053]; NSMCE4A (IntAct/BioGRID) [PMID 28514442, 33961781]; NUF2 (IntAct/BioGRID) [PMID 28514442, 33961781]; OBI1 (BioGRID) [PMID 33961781]; OFD1 (IntAct/BioGRID) [PMID 28514442]; PDE6D (IntAct/BioGRID) [PMID 28514442]; PEX1 (BioGRID) [PMID 33961781]; PIK3C2A (IntAct/BioGRID) [PMID 28514442, 33961781]; PLCH1 (IntAct/BioGRID) [PMID 28514442, 33961781]; PLEC (IntAct/BioGRID) [PMID 28514442, 33961781]; POLE2 (IntAct/BioGRID) [PMID 28514442, 33961781]; PPL (IntAct/BioGRID) [PMID 32296183]; PRIM1 (IntAct/BioGRID) [PMID 28514442]; PRKAR1B (IntAct/BioGRID) [PMID 28514442, 33961781]; PRR14 (IntAct/BioGRID) [PMID 28514442]; RAB3GAP1 (IntAct/BioGRID) [PMID 28514442, 33961781]; RICTOR (IntAct/BioGRID) [PMID 28514442, 33961781]; RNASEH2A (IntAct/BioGRID) [PMID 28514442, 33961781]; RPS27A (BioGRID) [PMID 33961781]; SAMD1 (IntAct/BioGRID) [PMID 28514442, 33961781]; SATB2 (IntAct/BioGRID) [PMID 28514442, 33961781]; SAV1 (BioGRID) [PMID 33961781]; SEC23IP (IntAct/BioGRID) [PMID 28514442]; SIPA1L2 (IntAct/BioGRID) [PMID 28514442, 33961781]; SMG5 (IntAct/BioGRID) [PMID 28514442, 33961781].
C6orf141 interacts with SMG7 (IntAct/BioGRID) [PMID 28514442, 33961781]; SNCA (IntAct) [PMID 32814053]; SOD1 (IntAct) [PMID 32814053]; SPC24 (IntAct/BioGRID) [PMID 28514442, 33961781]; SPC25 (IntAct/BioGRID) [PMID 28514442]; STIL (IntAct/BioGRID) [PMID 28514442, 33961781]; TAB1 (IntAct/BioGRID) [PMID 28514442]; TANGO6 (BioGRID) [PMID 33961781]; TARDBP (IntAct) [PMID 32814053]; TBC1D2B (IntAct/BioGRID) [PMID 28514442, 33961781]; TBC1D4 (BioGRID) [PMID 33961781]; TBL1X (IntAct/BioGRID) [PMID 28514442, 33961781]; TEDC1 (IntAct/BioGRID) [PMID 28514442, 33961781]; TP73 (IntAct/BioGRID) [PMID 28514442, 33961781]; TROAP (IntAct/BioGRID) [PMID 28514442, 33961781]; TUBA4A (IntAct/BioGRID) [PMID 28514442]; USP4 (IntAct/BioGRID) [PMID 28514442]; WDR19 (IntAct/BioGRID) [PMID 28514442]; WDR62 (IntAct/BioGRID) [PMID 28514442, 33961781]; ZNF195 (IntAct/BioGRID) [PMID 28514442, 33961781]; ZNF281 (IntAct/BioGRID) [PMID 28514442, 33961781]; ZNF318 (IntAct/BioGRID) [PMID 28514442, 33961781]; ZNF703 (IntAct/BioGRID) [PMID 28514442, 33961781].